# PGR (progesterone receptor)

Organism: Homo sapiens
Source: ChEA3 tissue library, other lower GI
Content: genes co-expressed with the factor in samples of this tissue

Co-expressed genes (300):
ZPBP EPHA5 DNAJC10 DIO2 PGRMC1 UBE2U PABPC4L MSANTD3-TMEFF1 DPY19L1 SLC39A6 MMP16 UBE2FP3 KCNIP4 FAM13B RP11-386M24.1 FBXL21P CBLN4 ABCD2 TUT4 SFRP4 ESR1 GASK1B EDNRA NHS C1GALT1P1
AADACL3 RP11-793H4.1 MSX2 TRMT9B CCDC14 SPIN1 SUB1P1 CRISPLD1 RPL21P43 TMEFF1 AC007204.3 PPP2R2C ISOC1 ATRX OXR1 RP11-522B15.6 KMO P2RY14 GLIPR1L1 ST6GAL2 VWDE MTPN ZNF849P AC013461.1 PSIP1
EDAR GCLC STXBP5L RP1-125I3.4 RP11-420K14.3 ASNSP3 STT3B GPR137C RP11-746P2.3 DCPH1 RP11-210N13.1 ZNF209P FANCL ZNF117 FAM169A BMPR1B NUDT21 RGS7BP IGF1 BNIP3P19 RP11-613F22.6 MYEF2 IFT80 RPL12P9 ADAMTS19
ZNF300 ANKRD29 TIA1 RP11-3B12.4 CTC-412M14.5 TMEM26 SLC39A10 TOP2B MICU3 ZNF704 DGKH BNIP3P26 AGGF1P3 RBBP4 TCAF1 ZNF107 PHF6 FAM111B VWC2 ZNF680 RP1-290F12.3 C18orf54 PRKD3 SLFN12 PCDH19
ZNF732 KIF14 ST8SIA6 ARL15 CMTM6 PDS5B RP11-797H7.1 ATXN1 RFX3 HDAC2 AACSP1 CT55 Z95704.3 ZFYVE16 DCBLD2 ZNF730 RP11-317B17.3 CTD-2299I21.1 ZNF367 TCERG1 GNL2P1 MTX3 ADAMTS20 ZNF37BP RP11-278J20.2
DSCC1 GEN1 NAP1L1 SYCP2 RP11-382D8.3 GPRC6A FMO8P RANP4 CEP85L RP11-611L7.2 CNTNAP3P1 XPO1 VN1R93P THOC1 KIF11 MYBL1 ZFP69B CPSF6 ADAM22 SYNCRIP FEM1C SLFN5 RP11-686D22.3 SNRPGP10 SRSF10
SLC5A3 TMEM200A G2E3 TMEM106B ITGA6 CTD-2367A17.1 DPY19L2P1 SFPQ SLC25A36 GXYLT1 AC007000.10 GLYAT HMGN1 SLC16A9 CHML PNISR ZNF10 ZNF354C TTK NUCKS1 HLTF NFYB PARP11 SMC4 BMI1
ZNF709 SESN3 GPM6B RCN2 ANP32E B3GALNT1 AC004004.2 SUV39H2 TSLIG3B ZNF84 RP11-478C6.6 KRABD5 TMEM123 ZNF648 FAM120C RP11-379B18.1 RP11-678L1.1 AC073415.2 PLK4 CYCSP34 ZNF727 DPY19L2 DHX36 LECT2 MRAP2
NIPSNAP3B HECTD2 EPM2AIP1 AC136352.3 NUF2 MKI67P1 BNIP3P17 TIGD7 TMPRSS11CP LSAMP RP5-966M1.5 FANCB RFC3 POLE2 CDK1 ZNF726 RBM26 SERTM1 ATF2 NRCAM BCLAF1 E2F7 MAP3K1 TRA2B ALG10B
ZNF736 CDCA7 MTBP NFYA ECT2 RP11-995C19.2 LEF1 PDE6C USP1 LANCL1 TWSG1 RMI1 TCF4 EFCAB7 CEP43 NAP1L3 ZWILCH SHCBP1 CEP55 AF224669.3 CENPI CCNE2 RP11-568G11.4 DEK ADAM7
ZNF510 RBAK CENPE ZNF781 PAPOLA RPS29P2 DCAF17 CCNA2 MIS18BP1 CTC-338M12.13 CLHC1 GOPC VWA8 ZNF195 SLC27A6 KRR1 PLPPR4 CDH12P2 NCAPG2 TMED10 MRE11 CAPS2 NRG4 UBE2Q2 KIF20B
QSER1 DBX2 RRH SLC25A40 ZRANB2 LRFN5 HIBCH MEX3B C9orf153 ASB4 DPY19L3 ZNF92 CCP110 AFF2 VN1R108P PMS1 RAB6C WDR35 BRIP1 FOXD4L5 CIP2A PCDHB12 SPIN4 TMEM263 ZNF43
